Organism: Homo sapiens
Source: Enrichr library DisGeNET
Set type: genes associated with a disease
Resource: https://www.disgenet.org

Genes (10):
- RTBDN (retbindin)
- GDNF (glial cell derived neurotrophic factor)
- ZNF668 (zinc finger protein 668)
- UFD1 (ubiquitin recognition factor in ER associated degradation 1)
- PDGFRA (platelet derived growth factor receptor alpha)
- HOXB13 (homeobox B13)
- EPHB2 (EPH receptor B2)
- RAB3A (RAB3A, member RAS oncogene family)
- NEFL (neurofilament light chain)
- BCL7C (BAF chromatin remodeling complex subunit BCL7C)

Set: Myxopapillary ependymoma
